# beta-tubulin binding

Organism: Arabidopsis thaliana
Source: Gene Ontology annotations
Aspect: molecular function
Evidence codes: IBA biological aspect of ancestor; IDA direct assay; IEA electronic annotation; IPI physical interaction; ISS sequence or structural similarity

Binding to the microtubule constituent protein beta-tubulin.

Genes annotated directly (5):
- TTN1 (ARM repeat superfamily protein): enables, IEA; IBA
- HDA14 (histone deacetylase 14): enables, IDA PMID:22404109
- PLP3b (thioredoxin domain PLP3B-like protein): enables, ISS PMID:18390592
- PLP3a (thioredoxin domain PLP3A-like protein): enables, IPI with TUB2 PMID:18390592; IPI with TUB4 PMID:18390592; IPI with TUB5 PMID:18390592; IPI with TUB3 PMID:18390592
- KIS (tubulin folding cofactor A (KIESEL)): enables, IEA

Identifier: GO:0048487
Synonyms: beta tubulin binding
Parent terms: is a tubulin binding
